establishment or maintenance of microtubule cytoskeleton polarity
Homo sapiens, Gene Ontology annotations

Any cellular process that results in the specification, formation or maintenance of polarized microtubule-based cytoskeletal structures.

Identifier: GO:0030951
Parent terms: is a microtubule cytoskeleton organization; is a establishment or maintenance of cytoskeleton polarity
Aspect: biological process
Evidence codes: IBA biological aspect of ancestor; IDA direct assay; IEA electronic annotation; IMP mutant phenotype; ISS sequence or structural similarity

Genes annotated directly (4):
- CKAP5 (cytoskeleton associated protein 5): involved in, IMP PMID:14718566; IEA; IBA
- CAMSAP3 (calmodulin regulated spectrin associated protein family member 3): involved in, IDA PMID:26715742; IDA PMID:27802168; IEA
- LMNA (lamin A/C): involved in, ISS; IEA
- KIF2C (kinesin family member 2C): involved in, IMP PMID:14718566
